# abnormal protein localization to actin cortical patch

Organism: Schizosaccharomyces pombe
Source: PomBase single-locus phenotype annotations

A cell phenotype observed in the vegetative growth phase of the life cycle in which the localization of a protein to actin cortical patches is abnormal.

Genes whose perturbation gives this phenotype (3):
- acp2 (F-actin-capping protein beta subunit acp2): acp2delta (deletion, microscopy) PMID:31495586
- dip1 (endocytosis protein Dip1): dip1delta (deletion, microscopy) PMID:21620704
- for3 (formin For3): for3delta (deletion, microscopy) PMID:31495586

Further genes annotated to more specific terms (14):
acp1 arp2 bzz1 cam2 cdc12 cdc15 fim1 fus1 gef1 myo1 nak1 pik1 shk1 wsp1

Identifier: FYPO:0000742
Synonyms: abnormal protein localisation to actin cortical patch; abnormal protein localization to actin cortical patch during vegetative growth; abnormal protein localization to actin patch; abnormal protein localization to F-actin patch
Parent terms: is a abnormal protein localization during vegetative growth
Child terms with annotated genes: increased protein localization to actin cortical patch (6); abolished protein localization to actin cortical patch (7); decreased protein localization to actin cortical patch (8); increased duration of protein localization to actin cortical patch (2)
